microRNA set: establishment of epithelial cell apical/basal polarity (GO:0045198)
Species: Rattus norvegicus
Database: miEAA, GO Annotations indirect mature

microRNAs (2):
rno-miR-133a-5p rno-miR-141-3p
